# negative regulation of low-density lipoprotein particle clearance

Organism: Gallus gallus
Source: Gene Ontology annotations
Aspect: biological process
Evidence codes: IBA biological aspect of ancestor; IEA electronic annotation

Any process that decreases the rate, frequency or extent of low-density lipoprotein particle clearance. Low-density lipoprotein particle clearance is the process in which a low-density lipoprotein particle is removed from the blood via receptor-mediated endocytosis and its constituent parts degraded.

Genes annotated directly (4):
- APOC3 (apolipoprotein C3): involved in, IBA
- LOC107055197 (uncharacterized LOC107055197): involved in, IEA
- MYLIP (myosin regulatory light chain interacting protein): involved in, IEA
- PCSK9 (proprotein convertase subtilisin/kexin type 9): involved in, IEA

Identifier: GO:0010989
Parent terms: is a negative regulation of lipoprotein particle clearance; is a regulation of low-density lipoprotein particle clearance
Regulates: negatively regulates low-density lipoprotein particle clearance
